Organism: Mus musculus
Source: miEAA, miRWalk GO mature

microRNAs (12):
- mmu-miR-17-5p
- mmu-miR-16-5p
- mmu-miR-324-3p
- mmu-miR-181a-5p
- mmu-miR-15a-5p
- mmu-miR-297a-5p
- mmu-miR-362-5p
- mmu-miR-107-3p
- mmu-miR-301b-3p
- mmu-miR-103-3p
- mmu-miR-340-5p
- mmu-miR-19b-3p

microRNA set: GO0042310 vasoconstriction
